Organism: Xenopus tropicalis
Source: Alliance of Genome Resources disease annotations
Evidence codes: IEA electronic annotation

Associated genes (1):
- ercc3 (excision repair cross-complementation group 3): implicated via orthology, IEA based on ERCC3 (Hsa), Ercc3 (Mmu)

Disease: xeroderma pigmentosum group B
A xeroderma pigmentosum characterized by that has material basis in mutation in the ERCC3 gene on chromosome 2q14.
Identifier: DOID:0110850
Synonyms: xeroderma pigmentosum, complementation group B; XPB; XPBC
Parent terms: is a xeroderma pigmentosum
